Organism: Homo sapiens
Source: Enrichr library Rummagene kinases
Set type: gene sets mined from supplementary tables of open-access papers
Resource: https://rummagene.com/

Genes (100):
ACAN, AKAP9, ANGPT4, ANK3, APOB, APOL1, APOL2, AR, AVPR1A, B4GALT6, BMI1, C7, CD38, CEP290, CLEC3B, COMMD3-BMI1, CRISPLD2, CYP19A1, DAB1, DUSP1, DUSP2, EFS, EGFL6, ELMO1, ENC1,
ENPP4, EPHB3, ETS2, EZR, F3, FMO1, FRAS1, FZD3, GABRE, GLIS1, GPC1, GPRC5C, GRB14, GSN, H1-3, HAPLN1, HNRNPA2B1, IER3IP1, IGF2BP1, IGF2BP3, IL17RE, IL33R, KAZALD1, KLHL31, LIN7A,
LRRC4C, MAF, MALT1, MBNL2, MICALL1, MMP17, MTUS1, N4BP2, NCKAP5, NHLH1, NTN4, OLFML1, PABPN1, PCDH9, PFKL, PI15, POSTN, PSPH, RAMP1, RBMS3, RGS20, RNPEP, RUNX1T1, SCN3A, SCN9A,
SCRN2, SCUBE3, SDK1, SERPINB9, SFRP2, SIPA1L1, SLC7A2, SNRPE, SPATA13, STMN2, TAFA2, TBC1D1, TCF21, TCF4, TERF1, TGFBR1, TMEM165, TMEM168, TPM2, TRIM63, TRIOBP, TSPAN1, TSPO, TTC14, ZNF704

Set: PMC6308911-mmc1.xlsx-ChEA IR IGH NGH-Unnamed 14 INSR
Study: PMC6308911
